Slc52 family of riboflavin transporters (SLC52)
Drosophila melanogaster, FlyBase gene groups

Identifier: FBgg0001654
Parent terms: subgroup of Transmembrane carrier proteins (SLC)

Members (1):
- Rift (Riboflavin transporter)
